# ZNF19 (zinc finger protein 19)

Organism: Homo sapiens
Source: ChEA3 tissue library, liver
Content: genes co-expressed with the factor in samples of this tissue

Co-expressed genes (300):
ADIPOQ, RP11-551L14.4, RPL23AP34, ANKRD20A17P, BMS1P4, PARGP1, AC004381.8, RP3-454G6.2, NFATC3, API5P2, BMS1P2, CA5B, AC093642.5, UHRF2P1, CEP164P1, RBBP4P2, RP11-303G3.6, CC2D2B, HMGN2P28, RP11-497H16.7, OAZ3, OR2A1, EEF1DP2, INSL6, CSNK2A3,
PKD1L3, BP-2171C21.2, RPL13P6, CTD-2207L17.1, MRPL35P3, RP11-274B21.13, AC016582.2, GNRHR, RP11-353N4.5, AC092835.2, ANKRD7, RPL23AP87, HNRNPA1P62, RP11-741G21.1, CHRNB2, PCBP2P1, AC007389.1, RP11-403I13.4, PDZK1P1, RP11-73B2.6, CLCP1, GPR79P, AC005779.2, AC018804.6, RP11-505K9.4,
CCDC179, LINC00674, RP11-157L3.6, UBXN8, AC000095.12, RP5-937E21.8, CTC-250P20.2, RP11-343C2.9, RP11-69H7.2, RPL23AP51, RP5-1173I20.1, GHRL, RP3-465N24.5, MED28P7, ULK4P2, LRTM3, SPINK7, RP11-403P17.5, RP11-697N18.3, TEX12, RP11-407P15.1, RP11-382B18.5, HCG22, BMS1P21, RP11-84A14.6,
FAM25A, RP11-475I24.9, ZNF705EP, RP11-508N22.9, RP11-100G15.12, XX-FW81066F1.2, ST13P5, ST3GAL1P1, CCPG1, YTHDF3, RP11-206L10.8, HAPSTR1, FADS2B, RP11-403I13.9, SCAMP1, LRRC77P, AC007228.8, HSFY2, AC009120.3, RP11-128B16.5, AC092798.2, PPP1R2P2, CTD-2547E10.6, RP11-848G14.2, SPDYE18,
RP11-553K23.2, RP11-15B24.3, SLC30A5, RP11-342A23.1, GCSHP3, RP11-343C2.7, CTD-2285G11.1, CALML3, ZP3RP, ASB15, RP11-478C6.2, RP11-369J21.13, PGBD4P3, GLUD1P6, UBE2L2, ADAM20P1, HNRNPA1P7, OR5AK2, CLDN34, ADRB3, MIPEPP3, SCGB1A1, SUGT1P3, PFN1P3, HMGN2P27,
RP11-10G12.2, RPS21P4, LRRC7, CLCA4, ESRRAP2, LRP2BP, ADAD2, RP13-210D15.4, FAM91A3P, FAM238A, CTC-490E21.12, SEPTIN7P6, BMS1P7, RP11-98L12.2, PSPC1P1, MUC22, PSMB3P2, RP11-23J9.6, IDI2, FAM91A1, H3P4, HMGN2P35, OFD1P6Y, SLC71A3P, RP11-236F9.2,
CTD-2666L21.1, DPPA2P4, SLC6A21P, RP11-212P7.1, ZFP92, ZNF518A, RP11-25H11.1, SIGLEC22P, TSSK1B, SYNJ2BP-COX16, RP11-23J9.7, LMAN1L, CFAP99, AC144568.4, AC156455.2, NT5C1B, TRIM26BP, CTD-2313N18.7, RP11-885B4.2, FAM25BP, IMPA1P1, RP11-572F4.1, RP11-605P22.1, AC018735.1, XX-CR54.1,
AP002884.2, ENPP7P4, RSU1P3, RP5-1065J22.4, RAB40AL, AL365273.1, OR6M3P, NUS1P2, RP11-1221G12.2, HMGN2P38, MT1CP, DEFB109D, OR5AK1P, RNF2P1, RP11-252A24.2, RP11-346J10.2, VSTM2A, NKAPP1, CD99P1, CCDC150P1, FAM184B, RP11-104G3.2, OR7E47P, CASP8AP2, RP4-614O4.11,
PRIM2, RP11-146B14.1, RP11-123K3.4, COX7BP2, NBPF5P, RP11-214K3.25, PFN1P4, AC010547.9, ANTXRLP1, TRGV1, ZNF705A, BP-2189O9.2, CTC-312O10.2, IFITM4P, AC023908.1, PFN1P6, ATE1OSP, AC010642.2, OR5BK1P, PRSS51, ZNRF2P2, SAA2-SAA4, FXYD6-FXYD2, GOLGA8M, RP4-777O23.3,
WASHC2FP, RP11-574E24.3, ABHD16A, AC130709.1, RP11-6B6.3, GLUD1P2, RP11-77K12.5, ENPP7P1, DEFB109B, RP11-643G16.4, RP11-330M2.4, ZNF969P, PPIEL, RP11-381O7.3, PPP1R2P1, RP11-467J12.4, DCP1A, ENPP7P7, AC213203.1, HNRNPCP2, PTCHD3P1, STRIP1, FAM238B, GJA9, SUGT1P1,
AC010091.1, CCDC196, RP11-495P10.10, OR2C3, RP11-27I1.4, AC025263.3, RP11-795F19.5, RBM8B, OR10J7P, C5orf67, RP11-1281K21.2, LDHAL6B, LRRC74BNL, GTF2IP7, C3orf80, UCHL3, RPL23AP52, RPL23AP53, GLUD1P3, NBPF1, SLC25A52, HCG27, SCG3, SEC22B, ZNF839P1,
PTMAP4, SRP54-AS1, RP11-143H17.1, RPS10P16, SPTLC1P1, SMURF2P1, CCL27, RP11-111F5.5, AC243587.1, HMGN2P5, AC073135.8, CICP6, CH17-478G19.2, PGA5, FDPSP7, PCBP2, FBP2, ULK4P1, RP11-727A23.1, BMS1P3, KIAA0040, RP11-702H23.2, MT1DP, RP11-50E11.2, H3-7
